Organism: Homo sapiens
Source: ChEA3 tissue library, brain
Content: genes co-expressed with the factor in samples of this tissue

Co-expressed genes (300):
HAUS4P1, RP11-77B22.1, RPS23P9, AC010886.2, RP11-15G8.1, TRA2A, HMGN2P35, SACK1F, TCF23, KIF6, LSM12, RFTN1P1, OR7D2, CCDC38, FAM86LP, HMGB1P8, NR6A1, KCNA7, TMEM236, PAAF1, AC016712.1, FANCD2, DOCK8-AS1, PKD1L2, PLIN5,
SKIDA1, ANKRD10, PNLIPRP1, ITK, LY9, ARL17B, RP11-74M13.4, FAM86EP, PARD6B, BCL10, ACKR2, EBP, TRIM72, SPN, RP11-295P22.2, HERC2P5, MYLK2, OTP, THRAP3, NANOG, AC144530.1, IAH1, HERC2P8, ZNF738, SRPK2P1,
ZNF716, GGT6, LRRC74B, RP11-433O3.1, SLC5A5, KCNK6, ZIK1P1, E2F3P2, TBXA2R, GCNT3, RP11-466F5.6, GOLGA6L2, CCL28, SLC25A45, TCAM1P, NCMAP, CFAP97D1, NPFFR1, BEND2, GALR1, MYOM3, AP006285.1, AP006285.2, CLEC4C, HCAR1,
CYP17A1, ZFP42, AGMAT, CTB-159G17.3, TNFRSF9, PPP1R13L, DSG3, CTD-2206N4.4, SLC22A9, TRIM73, AC006538.4, TMPRSS11BNL, ZNF286A, RP11-219H23.1, CLNK, SNRPFP1, SLX4IP, RP11-597G23.1, RP11-44F14.1, MOCOS, SH2D3A, USHBP1, GYG2P1, SINHCAF, NDUFB4P4,
ZC3H12D, CYP1A2, CYP4B1, RNF223, MORN3, PTGIR, PDE6A, PIGR, NLRP8, MRPS17P1, XRRA1, CXADR, TLCD2, EIF1AD, MAPK1IP1L, DNAJB13, NLRP12, ANKLE1, NIBAN3, HRH4, TMSB15A, RP11-515E23.1, ORC6, LILRA2, MARCKSL1P2,
TNIP3, CTCFL, TOR1AIP2, FUT1, ZNF556, PSD4, C3orf62, ISCA1P2, RP11-268I9.1, AICDA, ARHGEF10, PDE11A, RBM6, ZNF554, LRRD1, IKZF3, OLA1P2, RP11-307A17.2, IZUMO1, SHISA2, AL645728.1, EYS, ST8SIA6, PAN3, ATP8B3,
BMS1P17, ANAPC15, EFNA5, MEIOC, C6orf132, YWHAEP7, MTPAP, MLLT3, FCRL2, IARS2P1, MFAP2, CATSPERB, MTO1, TLR10, TNRC6B, SOX11, CHP1, MYCBPAP, RP11-217O12.1, SS18L2, CTB-167G5.6, EPS15P1, ABCC6, EGLN3P1, ABHD1,
RPL23AP87, RP11-99A14.1, TMEM156, AP1S3, CLN3, DDX52, FGD5, PCDHA9, TSPAN10, RP11-229P13.2, COLEC11, ZNF280B, AL365202.1, NVL, TMEM45B, RP11-551L14.4, SALL4, LIX1, COA1, AASS, PLA2G2C, ABHD18, PSMB5, RD3, RP11-101E19.7,
ZNF555, NECTIN4, SPDYE8, AC118758.1, DNAJC16, NUDT19, MAPDA, ADGRE2, IDO2, RCSD1, YWHAZP6, MDS2, UBE2Q2P2, HTR1D, SLC30A2, ENAM, RP5-1000K24.2, AC110926.4, ZNF793, NUGGC, RP13-198D9.4, AC007325.1, SPDYE11, ATP1A4, KCTD19,
EFCAB3, CHP2, IZUMO2, ZNF208, ITGB3BP, TMEM41B, ZIM3, PAFAH1B2, RP11-820K3.3, HSP90AB1, LGSN, SPATA6L, PCDHB11, SSX5, TMPRSS4, STRN3, CDKAL1, CLEC4M, PRRG4, SPIB, FBXO48, ZNF891, ZNF587, FUT2, RP11-252A24.2,
CEACAM1, C5AR2, SRBD1, EIF3EP2, TAF1L, TMEM40, DUOX2, GSTT4, OLA1P3, CFAP221, MRPL50, DRC7, BNIPL, MTCO1P14, ATP6V0D2, TMEM33, WNK3, AFMID, AC024060.1, LILRA5, COX6B2, TGFBR1, MARVELD3, CIITA, ZNF969P,
INSR, FILIP1, NOTO, CSNK1A1, HPSE, KCNJ14, BCLAF3, SLC51A, GTF2IP7, CCDC198, PTBP2, ZNF286B, DMC1, CTC-359D24.3, RPL36AP53, SLC52A1, F2RL3, CELA3B, CTSLP2, UNC45B, RP11-231P20.2, DAAM1, TAF8, OTOA, KCNE3

Transcription factor: HNF1A (HNF1 homeobox A)
